Organism: Danio rerio
Source: Alliance of Genome Resources disease annotations
Evidence codes: IEA electronic annotation

Associated genes (2):
- tyrp1a (tyrosinase-related protein 1a): implicated via orthology, IEA based on TYRP1 (Hsa)
- tyrp1b (tyrosinase-related protein 1b): implicated via orthology, IEA based on TYRP1 (Hsa)

Disease: oculocutaneous albinism type III
An oculocutaneous albinism that has material basis in an autosomal recessive mutation of the TYRP1 gene on chromosome 9p23.
Identifier: DOID:0070097
Synonyms: albinism 3; albinism III; OCA3; oculocutaneous albinism type 3; ROCA; rufous OCA
Parent terms: is a Nonsyndromic Oculocutaneous Albinism
